salivary gland
Mus musculus, Enrichr library Mouse Gene Atlas

Set type: genes expressed above or below average in a tissue or tissue sample
Resource: http://biogps.org/downloads/

Genes (480):
1110059G02Rik, 1500002F19Rik, 1600014C23Rik, 1700012I11Rik, 1700034H15Rik, 1700040G22Rik, 1700081H04Rik, 1810012K16Rik, 2010010I01Rik, 2210017G18RIK, 2210409D07Rik, 2210411G17Rik, 2310005E17Rik, 2410002F23Rik, 2700068H02Rik, 2700078F05Rik, 2900018N21Rik, 3110037L02Rik, 3300002A11Rik, 4633401L03Rik, 4831440E17Rik, 4833411I10Rik, 4921504P13Rik, 4921519G19Rik, 4930414F18Rik,
4930423O20Rik, 4930424E08Rik, 4930425O10Rik, 4930433M22Rik, 4930456A14Rik, 4930471M09Rik, 4930505M18Rik, 4930509J09Rik, 4930509K18Rik, 4930513N20Rik, 4930515G13Rik, 4930518F22Rik, 4930570E01Rik, 4930572J10Rik, 4933408J17Rik, 4933414I06Rik, 4933431I19Rik, 5330425B07Rik, 5330439A09Rik, 5430439C14Rik, 5530400C23Rik, 5530400K19Rik, 5530400N10Rik, 5730409L17Rik, 5730478J17Rik,
5830407P18Rik, 5830477G23Rik, 5830490A04Rik, 6230414M07Rik, 6330571C24Rik, 6430605C03Rik, 6430709C05Rik, 8430419K02Rik, 9030601B04Rik, 9130231A04Rik, 9330151L19Rik, 9330161A08RIK, 9430006E15Rik, 9430081G06Rik, 9430087B13Rik, 9530067D14Rik, 9630002D21Rik, 9830004L10Rik, A130038J17Rik, A130088B03Rik, A930012N16Rik, AA409261, AA511261, AA517841, Abcf1,
ABPA, ABPB, Abtb2, Actb, Adgra3, Adrb1, AF067063, Agbl3, Agt, AI428936, Akap13, Akap17b, Akap9, Aldh18a1, Ankrd24, Ankzf1, Ap3m2, Aqp5, Arf4, Arfgap3, Arhgef10, Arhgef28, Arpc5, Ascl3, Asns,
Atp2a3, Atp8b2, AU015849, AU015892, AU017455, AU021889, AU022238, AW050198, Axdnd1, AY036118, B430316J06Rik, Barx2, BC003331, BC004004, BC006965, BC013529, BC017158, BC017612, BC048546, Bckdha, Bcl9l, Bik, Bnc2, Bpifa2, Bpifb3,
Brdt, Bsnd, C030015A19Rik, C76628, C77058, C77545, C77815, C78024, C78891, C80918, C81001, C85395, C87499, C920021L13Rik, Ca12, Ca6, Calcoco1, Camsap3, Caskin2, Cbx3, Cc2d1b, Ccdc160, Ccdc167, Ccdc28b, Ccdc39,
Ccl28, Cd164l2, Cdh3, Cdrt4os1, Ces2f, Cgnl1, Chst9, Cks1brt, Clec2d, Col20a1, Commd9, Copb2, Coq9, Cpne3, Creb3l1, Crisp3, Csprs, Cuedc1, Cxcl17, Cyp4f41-ps, D11Ertd729e, D12Ertd216e, D12Ertd247e, D130012P04Rik, D14Ertd574e,
D1Ertd259e, D4Ertd117e, D4Ertd510e, D530037P16Rik, D6Ertd47e, D6Ertd588e, D7Ertd526e, D7Ertd758e, D8Ertd268e, D930023I05Rik, Dbp, Dcpp1, Dcpp3, Defa31, Defb5, Dennd2b, Derl3, Dgkb, Dhdds, Dnah11, Dnase2a, Dock6, Draxin, Dsg2, Dtnb,
Duoxa2, E230008O15Rik, Egfbp2, Erbin, Ern1, Esrra, Etv1, Evx1, Eya2, Fancf, Fbxl12os, Fbxl4, Foxc1, Fry, Fxyd3, Galnt3, Galnt7, Ganab, Gas2l2, Gdf5, Gfpt1, Gja10, Gm10461, Gm10750, Gm2590,
GM3426, Gm4632, Gm5126, Gm7609, Gm7969, Gmppb, Gne, Golga2, Golph3, Gpr155, Gprc6a, Grid2, H2aj, Hdlbp, Hid1, Cpd, Hoxa11os, Htr5a, Ilrun, Inpp5j, Iqgap2, Isoc2b, Itgav, Kcnd2, Kcne1,
Kcnk13, Kcnk4, Kcnma1, Kcnn4, Kdf1, Klhdc7a, Klk1, Klk1b1, Klk1b11, Klk1b16, Klk1b21, Klk1b24, Klk1b26, Klk1b27, Klk1b3, Klk1b4, Klk1b5, Klk1b7-ps, Klk1b8, Krt84, Krtap21-1, Large2, Larp4, Lce1g, Ldah,
Lman1, Lman1l, Lnx1, LOC100039111, LOC100503289, LOC100503381, LOC100503570, LOC100504549, LOC319689, LOC402769, LOC664787, Lpo, Lrch4, Lrrc26, Lrrc9, Ly6g6d, Maco1, Mansc1, Map3k12, Mark2, Mcfd2, Meis1, Metap1d, Mettl1, Mgat4a,
Mia3, Mideas, Mob3b, Mon2, Morn1, Moxd2, Mpp7, Mrps24, Pip, Mtf1, Mucl1, Mup5, Mycbp, Myod1, Nans, Ncald, Nckap5los, Ndufb2, Nfia, Nfib, Ngf, Nipal2, Nktr, Nkx1-2, Nova2,
Nrbp2, Ntmt1, Nudcd1, Nudt22, Nupr1, Nwd2, Osbp, Otp, Pabpc1, Palmd, Paqr6, Parp6, Pax9, Pbxip1, Pced1a, Pcmtd1, Pdgfd, Pdlim1, Pdxdc1, Per3, Pex11a, Phlda1, Pias4, Pitx1, Plcb4,
Plekhh1, Pmm2, Pomgnt1, Ppard, Ppp1r3e, Ppp2cb, Prlr, Prol1, Psmd11, Psme4, Psmg2, Ptgdr2, Pycr1, Rab10os, Rab17, Rab3d, Rab4a, Ralgapa2, Rapgef3, Rasef, Rassf10, Rbis, Rd3, Rdx, Reep5,
Rgcc, Rhoq, Rhpn2, Rit2, Rnf170, Rnf185, Rnf32, Rnf43, Robo1, Rrbp1, Rsad1, Rtkn, Scyl1, Sec16a, Septin14, Serp1, Setd1b, Sfxn2, Sh3bp4, Siglecl2, Slc12a2, Slc12a8, Slc17a5, Slc25a29, Slc25a39,
Slc29a2, Slc38a10, Slc44a1, Slc5a9, Slc60a1, Slc9b1, Slco1a5, Slit2, Smarcb1, Smg6, Smgc, Smim14, Sorbs2, Sox10, Sox4, Sox5, Sp6, Spdef, Spint2, Mucl2, Spty2d1, Srp54b, Srsf10, Srst, Sry,
Ss18l2, St3gal1, Stk39, Stxbp5l, Stxbp6, Styx, Sytl1, Tbc1d30, Tc2n, Tcn2, Tef, Tesc, Tex15, Tfcp2l1, Tgfa, Tirap, Tlx1, Tm2d2, Tmco6, Tmem214, Tmem42, Tmem63a, Tmem63b, Tmlhe, Tpcn1,
Trabd, Trim43a, Trim72, Trip11, Ttll10, Ttyh1, Txndc11, Ubr2, Unc13b, Usp2, Vipas39, Vmn1r45, Vmn2r29, Wfdc12, Wnk2, Wwc1, Xbp1, Yipf5, Yipf6, Zbed3, Zbtb47, Zbtb8os, Zc3h6, Zfp120, Zfp395,
Zfp410, Zfp59, Zfp608, Zfp692, Zfp706
